Organism: Rattus norvegicus
Source: Alliance of Genome Resources disease annotations
Evidence codes: IEA electronic annotation

Associated genes (1):
- Dync2i2 (dynein 2 intermediate chain 2): implicated via orthology, IEA based on DYNC2I2 (Hsa)

Disease: short-rib thoracic dysplasia 11 with or without polydactyly
An asphyxiating thoracic dystrophy that has material basis in homozygous or compound heterozygous mutation in the WDR34 gene on chromosome 9q34.
Identifier: DOID:0110095
Synonyms: SRTD11
Parent terms: is a asphyxiating thoracic dystrophy; is a autosomal recessive disease
